Organism: Canis lupus familiaris
Source: Gene Ontology annotations
Aspect: biological process
Evidence codes: IBA biological aspect of ancestor; IEA electronic annotation; ISS sequence or structural similarity

Genes annotated directly (2):
- APOE (apolipoprotein E): involved in, ISS; IEA
- NPC2: involved in, ISS; IBA; IEA

Genes annotated directly: involved in, IBA; IEA (11):
A0A8I3PDV0, ABCA7, ABCG4, ABCG5, ABCG8, APOA1, APOA4, APOA5, APOM, LOC119876012, SOAT2

Genes annotated directly: involved in, IEA (9):
- SOAT1 (sterol O-acyltransferase 1)
- ABCA5 (ATP binding cassette subfamily A member 5)
- NPC1
- APOA2 (apolipoprotein A2)
- ABCG1 (ATP binding cassette subfamily G member 1)
- STX12 (syntaxin 12)
- ABCA1 (ATP binding cassette subfamily A member 1)
- SCARB1 (scavenger receptor class B member 1)
- APOC2 (apolipoprotein C2)

GO term: cholesterol efflux
The directed movement of cholesterol, cholest-5-en-3-beta-ol, out of a cell or organelle.
Identifier: GO:0033344
Synonyms: cholesterol export
Parent terms: is a cholesterol transport
